GO term: nucleate erythrocyte development
Species: Xenopus tropicalis
Database: Gene Ontology annotations
Description: The process aimed at the progression of a nucleate erythrocyte over time, from initial commitment of the cell to a specific fate, to the fully functional differentiated cell.
Identifier: GO:0048823
Synonyms: nucleate RBC development; nucleate red blood cell development
Parent terms: is a erythrocyte development; part of nucleate erythrocyte differentiation
Aspect: biological process
Evidence codes: IBA biological aspect of ancestor

Genes annotated directly (1):
- smim1 (small integral membrane protein 1 (Vel blood group)): involved in, IBA
